Cell type: Brush cell (Tuft cell), Stomach
Species: Mus musculus
Database: CellMarker 2.0
Cell Ontology: CL:0002204
Papers: Group 2 Innate Lymphoid Cells Coordinate Damage Response in the Stomach. Gastroenterology 2020 (PMID 32891625)
Tissue: Stomach
Condition: normal

Marker genes (1):
- Dclk1 (doublecortin-like kinase 1): experiment (PMID 32891625)
